Organism: Mus musculus
Source: Enrichr library Allen Brain Atlas
Set type: genes expressed above or below the brain average in a brain structure
Resource: http://www.brain-map.org/

Up-regulated or higher (301):
Cpne4, Med11, Dab2ip, Cyld, Afg1l, Sdk2, Nagk, Pnrc1, Tmem247, Gimap8, Lrriq1, Tacr1, Sumo3, Hivep1, Nr0b1, Snrpb2, Trp53inp1, Ptgs1, OR7C1, Itga5, Casp3, Plxna2, Aldh1b1, Scn11a, Gdf5,
Dgki, Kctd10, Tyro3, Gpr6, Bmp8a, Pkd1l1, Rasd2, Spry2, E2f3, Wnt10a, Cbr3, Rom1, Podnl1, Pde1a, Ash1l, Tesc, Prkci, Gpr21, Bmp3, Aff3, KIAA1462, Arid1a, Sh2d5, Azin1, Txndc15,
Melk, Xkr7, Myo1b, Phactr1, Oprk1, Zfp281, Gng2, E2f7, Gsg1l, Chmp1b, Lipt1, Popdc3, Cebpd, Prss12, Cckbr, Chrm4, Mmgt1, Adora2a, Ctnna1, Lrrk2, Bcr, Tmem40, Kcnj2, Fam120c, Ablim2,
Sema4f, Rarb, Klhl2, Ppp1ca, Drd2, Shb, Rasgef1a, Gpr155, Gas2l3, Mmadhc, Lrfn2, Dgkb, Actn1, Rxfp1, Bmp4, Pou5f2, Cacnb1, Pmepa1, Gnb4, St14, Gpank1, Insig2, B3gat2, Tle4, Igsf21,
Hmgcr, Gpr88, Tbc1d8, Rcan1, Btla, Ccn2, Cdk15, Bace1, Rbm7, Sdk1, Htr2a, Clspn, Prkcb, Arg2, Gprin3, Tomm70a, Man2b1, Lnx1, Ssh1, Drd1, Csnk2a1, Riox2, Gnb5, MGC50722, Cap1,
Slc25a14, Kcna4, Amfr, Ca12, Dach1, Sh3gl3, Egr4, Srebf2, Chrnd, Scrn1, Thoc3, Bcl11b, Pou3f4, Pkn1, Akirin1, Gtsf1, Kcnmb4, Tbr1, Ttll10, Stk26, Htr1b, Ece1, Arf3, Ankra2, St3gal1,
Coch, Slc41a1, Pde10a, Add1, Pde7b, Tmprss7, Gnal, Tmem11, Zfp830, Ric8b, Fbxl16, Kremen1, Atoh8, Col23a1, Rcvrn, Mbd3, Elmod1, Tyrobp, Slc30a7, Ocrl, Sytl5, Gpr158, Rgs9, Cetn2, Fbxl3,
Gpd2, Cacna1b, Hmbs, Vps53, Ift56, Kcnk2, Cdh13, Serinc4, Sema4b, Id4, Ppp6c, Prkar2b, Leng9, Ivns1abp, Atxn1, Dlx6, P4ha3, Akap1, Adam10, Rps6ka4, Rufy4, Lpl, Rbfox1, Pcsk5, Ppp2r2a,
Cplx3, Ngef, Klf9, Actr2, Ptpru, Mbd2, Mpdu1, Chst11, Rab26, Cldn17, Galnt2, Acy1, Dlgap3, Osbpl8, Aacs, Dusp3, Ppp1r7, Cnr1, Penk, Gng7, Galnt14, Bbs10, Serpina9, B4galt3, Slk,
Mindy4, Acvrl1, Pou2f2, Eipr1, Pdlim1, Wdr4, Kazn, Lxn, Cdc42ep3, Aco1, Otulinl, Akap6, Ap3s1, Prpf39, Itga7, Cwh43, Cask, C12ORF71, Rgs20, Actl6b, Ndst1, Zswim6, Cav2, Rasgrp2, Strn,
Tpd52, Pdrg1, Prkag2, Ccna2, Hs3st2, Polr2k, Smpd3, Syt12, Gcnt2, Disc1, Pdgfa, B3galt2, Lingo3, Slc35a4, Gtf3c1, Luzp2, Catsperb, P4ha1, Efna1, Dus4l, Padi3, Gnao1, Acoxl, Dolpp1, Ypel2,
Speg, Epn2, Pard3, Acvr1c, Rps6ka5, Cd4, Adcy5, Gxylt2, Tctn3, Sh3rf2, Osbp, Ccn3, Necab2, Cpsf3, Lag3, Tent2, B3gnt2, Satb2, Mtpn, Adora2b, Cdhr3, Thbs4, Pdgfc, C10ORF90, Arx,
Smad4

Down-regulated or lower (300):
Acadl, Acbd3, Adcy7, Adcy8, Adcyap1, Adgrv1, Agtr2, Aicda, AIM1, Akap12, Alpk3, Amy2b, Ankrd55, Antkmt, Anxa5, Apeh, Aqp4, Arhgap12, Arhgef40, Asf1b, Atp13a4, Avp, B3gat3, Bend6, Bicc1,
Btd, C11ORF70, C16ORF54, C17ORF53, C18ORF8, C1ORF228, C1ql2, C21ORF62, Cabyr, Cachd1, Caprin2, Carmil3, Casp8, Cbln4, Ccdc120, Ccdc82, Ccdc92, Ccnd3, Cd83, Cdh22, Cdh23, Cdh3, Cdhr2, Ces4a, Cgn,
Chpt1, Chtf18, Ciao1, Cldn4, Clic3, Creb3l1, Crlf2, Crygn, Csrp2, Cstb, Ctif, Cubn, Cxcl5, Cyp39a1, D2hgdh, Dennd1b, Dennd4b, Disp2, Dlk1, Dlx5, Dppa4, Dscam, Dsg3, Dync2h1, Efemp1,
Efemp2, Eif1b, Eif2b3, Ephb3, F2r, Fam149a, Fam89b, Fchsd2, Fgf21, Fundc1, Gale, Gba1, Gcsh, Gdf11, Gfral, Gjb6, Glra1, Glrx5, Glud1, Gpc5, Gprin2, Grm6, Ppox, Hcrtr1, Hectd3,
Hemk1, Hepacam2, Hopx, Hoxc9, Hspb8, Hycc2, Icmt, Igf2, Il13ra1, Il22ra1, Iqsec1, Itga2, Itga8, Itih3, Jund, Kat5, Kbtbd2, Kcne2, Kcng4, Kcnj16, Kcnj8, Kcp, Kctd5, Kctd8, Klhl25,
Klk6, Kndc1, Laptm4a, Ldlr, Letmd1, Lgals3bp, Lhx5, Lrat, Lrig1, Lyrm1, Map3k1, Mavs, Mc3r, Mcc, Mcm8, Mgmt, Minpp1, Mitd1, Mmel1, Mrap2, Mrps11, Mthfd1, Mtss1, Myb, N4bp2,
Nbeal2, Ndufa1, Ndufc1, Nenf, Nrf1, Nhlrc1, Nkrf, Nol7, Npr1, Nr2e3, Nrbp1, Nrn1l, Nubpl, Odf4, Or1m1, Or51e1, Or51s1, Osbpl7, Otop3, P2rx5, P2ry1, Pals1, Pank2, Pappa2, Parva,
Pcnx3, Pdik1l, Pgghg, Phf20, Pias3, Pigt, Pilra, Pip4p1, Pip5kl1, Pkd2l1, Pla2g12a, Pla2g7, Plaat3, Plcd1, Plce1, Plcxd2, Plekha8, Plg, Plin5, Pnma3, Podxl2, Pofut2, Pon2, Pou2af3, Pou4f1,
Pparg, Prkra, Prr5, Prr5l, Prss36, Prss58, Ptger1, Ptprcap, Pth, Pmp22, Qrsl1, Rab37, Rbpms2, Rassf4, Rnf115, Rnf152, Rnf170, S100a3, Samd4, Sdc4, Sdhaf3, Sdsl, Sema6a, SERHL2, Serpinf1,
Sfrp2, Sgcg, Siglece, Sil1, Slc13a3, Slc16a3, Slc22a5, Slc25a18, Slc27a2, Slc29a4, Slc2a4, Slc34a1, Slc35a3, Slc36a4, Slc38a2, Slc39a14, Slc43a1, Slc44a4, Slc4a2, Slc4a9, Slc6a9, Smoc1, Smtn, Sntb1, Sparc,
Spast, Spink8, Spint2, Srsf11, Stard9, Stat1, Stat3, Stat5a, Steap2, Stx18, Syce2, Syt4, Sytl3, Taf9b, Tars1, TAS2R13, Tas2r142-ps5, Tead1, Tespa1, Tex11, Tgif1, Thsd4, Tie1, Tmco1, Tmem106c,
Tmem145, Tmem225, Tmem41a, Tmx1, Tomm40l, Tpra1, Trim28, Trim29, Tspan4, Tspan6, Tspan8, Ttc34, Ttc4, Txlng, Ublcp1, Upk3b, Usp8, Vamp1, Vsx2, Wdr31, Wnt2b, Wnt6, Yars1, Zfp423, ZNF559-ZNF177

Gene list: bed nucleus of the external capsule
